GO term: parturition
Species: Mus musculus
Database: Gene Ontology annotations
Description: The reproductive process in which the parent is separated from its offspring either by giving birth to live young or by laying eggs.
Identifier: GO:0007567
Synonyms: giving birth
Parent terms: is a multi-organism reproductive process; is a multi-multicellular organism process
Child terms with annotated genes: maternal process involved in parturition (9); fetal process involved in parturition (2)
Aspect: biological process
Evidence codes: IEA electronic annotation; IMP mutant phenotype; ISO sequence orthology; ISS sequence or structural similarity

Genes annotated directly (6):
- Akr1c18 (aldo-keto reductase family 1, member C18): acts upstream of or within, IMP PMID:15471942
- Hpgd (hydroxyprostaglandin dehydrogenase 15 (NAD)): involved in, ISS; IEA; ISO
- Mmp2 (matrix metallopeptidase 2): involved in, IEA
- Nrk (Nik related kinase): acts upstream of or within, IMP PMID:21715335
- Ptafr (platelet-activating factor receptor): involved in, ISO
- Rxfp1 (relaxin/insulin-like family peptide receptor 1): acts upstream of or within, IMP PMID:14701741; IMP PMID:15256493

Further genes annotated to more specific terms (10):
- Cyp1a1 (cytochrome P450, family 1, subfamily a, polypeptide 1)
- Ptger1 (prostaglandin E receptor 1 (subtype EP1))
- Ldoc1 (regulator of NFKB signaling)
- Ccl2 (C-C motif chemokine ligand 2)
- Oxtr (oxytocin receptor)
- Edn1 (endothelin 1)
- Nodal (nodal growth differentiation factor)
- Oxt (oxytocin)
- Kalrn (kalirin, RhoGEF kinase)
- Bmal1 (basic helix-loop-helix ARNT like 1)
